Organism: Homo sapiens
Source: DGIdb

Targets (5):
- EGFR (epidermal growth factor receptor): CIViC
- FLT3 (fms related receptor tyrosine kinase 3): inhibitor; CIViC, ChEMBL, GuideToPharmacology, JAX-CKB
- JAK1 (Janus kinase 1): inhibitor; GuideToPharmacology, JAX-CKB
- JAK2 (Janus kinase 2): inhibitor; ChEMBL, GuideToPharmacology, JAX-CKB, TdgClinicalTrial
- JAK3 (Janus kinase 3): inhibitor; GuideToPharmacology, JAX-CKB

Compound: PACRITINIB
